# spermine oxidase activity

Organism: Rattus norvegicus
Source: Gene Ontology annotations
Aspect: molecular function
Evidence codes: ISO sequence orthology

Catalysis of the reaction: H2O + O2 + spermine = 3-aminopropanal + H2O2 + spermidine. Weak activity with N(1)-acetylspermine. The Arabidopsis thaliana enzyme converts norspermine to norspermidine.

Genes annotated directly (1):
- Smox (spermine oxidase): enables, ISO

Identifier: GO:0052901
Parent terms: is a polyamine oxidase activity
